Organism: Macaca mulatta
Source: Gene Ontology annotations
Aspect: biological process
Evidence codes: IBA biological aspect of ancestor; IEA electronic annotation

Genes annotated directly (3):
- ST3GAL6 (ST3 beta-galactoside alpha-2,3-sialyltransferase 6): involved in, IEA; IBA
- SCCPDH (saccharopine dehydrogenase (putative)): involved in, IBA
- ST3GAL4 (ST3 beta-galactoside alpha-2,3-sialyltransferase 4): involved in, IBA; IEA

Genes annotated directly: involved in, IEA (8):
GAL3ST1 GAL3ST2 GAL3ST3 GAL3ST4 GBA1 GBA2 ST3GAL2 UGT8

Further genes annotated to more specific terms (53):
SPTLC2, CWH43, PIGK, PIGW, A0A5F8A7H3, UGCG, SPTLC1, PIGL, FUT9, PGAP2, PIGS, TM9SF2, PIGG, KDSR, ST8SIA4, PIGF, ARV1, DPM1, ST8SIA2, PIGM, ST6GALNAC3, B3GALT4, PIGO, ST3GAL3, A3GALT2,
MPPE1, B4GALT6, ST6GALNAC4, B4GALNT1, PGAP3, A4GALT, SPTSSA, DEGS1, PIGX, PIGN, PIGZ, PLEKHA8, FA2H, PIGC, PGAP4, ST6GALNAC5, ST8SIA3, PIGU, PIGB, PIGP, B4GALT5, ST3GAL1, PIGQ, ST6GALNAC6, DPM2,
PIGH, PIGV, PIGA

GO term: glycolipid biosynthetic process
The chemical reactions and pathways resulting in the formation of glycolipid, a class of 1,2-di-O-acylglycerols joined at oxygen 3 by a glycosidic linkage to a carbohydrate part (usually a mono-, di- or tri-saccharide).
Identifier: GO:0009247
Synonyms: glycolipid anabolism; glycolipid biosynthesis; glycolipid formation; glycolipid synthesis
Parent terms: is a glycolipid metabolic process; is a lipid biosynthetic process; is a carbohydrate derivative biosynthetic process
Child terms with annotated genes: GPI anchor biosynthetic process (26); glycosphingolipid biosynthetic process (29); galactolipid biosynthetic process (3); dolichol phosphate mannose biosynthetic process (2)
